Gene list: HCK
Organism: Homo sapiens
Source: Harmonizome dataset PhosphoSitePlus Substrates of Kinases
Set type: kinase
Association: substrate-kinase associations from low-throughput or high-throughput phosphoproteomics data
Measurement: association by data aggregation
HCK proto-oncogene, Src family tyrosine kinase. The protein encoded by this gene is a member of the Src family of tyrosine kinases. This protein is primarily hemopoietic, particularly in cells of the myeloid and B-lymphoid lineages. It may help couple the Fc receptor to the activation of the respiratory burst. In addition, it may play a role in neutrophil migration and in the degranulation of neutrophils. Multiple isoforms with different subcellular distributions are produced due to both alternative splicing and the use of alternative translation initiation codons, including a non-AUG (CUG) codon. [provided by RefSeq, Feb 2010] (NCBI Entrez Gene Database, 3055)
Link: http://www.ncbi.nlm.nih.gov/gene/3055

Genes (9):
- ABL1 (ABL proto-oncogene 1, non-receptor tyrosine kinase)
- ABL2 (ABL proto-oncogene 2, non-receptor tyrosine kinase)
- ADAM15 (ADAM metallopeptidase domain 15)
- BCR (BCR activator of RhoGEF and GTPase)
- ELMO1 (engulfment and cell motility 1)
- HCK (HCK proto-oncogene, Src family tyrosine kinase)
- RAPGEF1 (Rap guanine nucleotide exchange factor 1)
- STAT5B (signal transducer and activator of transcription 5B)
- WAS (WASP actin nucleation promoting factor)
